# positive regulation of presynapse assembly (GO:1905608)

Organism: Mus musculus
Source: miEAA, GO Annotations mature

microRNAs (1):
- mmu-miR-431-5p
